inorganic ion homeostasis
Danio rerio, ZFIN single-gene phenotypes, by affected structure or process

Any process involved in the maintenance of an internal steady state of inorganic ions within an organism or cell.

Identifier: GO:0098771
Parent terms: is a chemical homeostasis
Child terms with annotated genes: intracellular zinc ion homeostasis (3); magnesium ion homeostasis (3); phosphate ion homeostasis (2); calcium ion homeostasis (16); sodium ion homeostasis (7); ammonium homeostasis (2)
Aspect: biological process

Genes whose perturbation gives this phenotype (1):
- gnav1 (guanine nucleotide binding protein (G protein) alpha v1): (process quality) gnav1<uk10/uk10> (AB/TU) ZDB-PUB-240511-4

Further genes annotated to more specific terms (30):
- slc39a5 (solute carrier family 39 member 5)
- rhbg (Rh family B glycoprotein)
- slc9a3.2 (solute carrier family 9 member A3, tandem duplicate 2)
- cnnm2b (cyclin and CBS domain divalent metal cation transport mediator 2b)
- homer1b (homer scaffold protein 1b)
- dmd (dystrophin)
- casr (calcium sensing receptor)
- slc12a10.2 (solute carrier family 12 member 10, tandem duplicate 2)
- rhcgb (Rh family C glycoprotein b)
- slc39a7 (solute carrier family 39 member 7)
- entpd5a (ectonucleoside triphosphate diphosphohydrolase 5a)
- pth1a (parathyroid hormone 1a)
- mcu (mitochondrial calcium uniporter)
- cnnm2a (cyclin and CBS domain divalent metal cation transport mediator 2a)
- gcm2 (GCM transcription factor 2)
- trpv6 (transient receptor potential cation channel, subfamily V, member 6)
- enpp1 (ectonucleotide pyrophosphatase/phosphodiesterase 1)
- slc4a1b (solute carrier family 4 member 1b (Diego blood group))
- slc39a6 (solute carrier family 39 member 6)
- trpm7 (transient receptor potential cation channel, subfamily M, member 7)
- mir3906 (microRNA mir-3906)
- foxi3a (forkhead box I3a)
- wwox (WW domain containing oxidoreductase)
- stc1l (stanniocalcin 1, like)
- nr3c1 (nuclear receptor subfamily 3, group C, member 1 (glucocorticoid receptor))
- atp6v1aa (ATPase H+ transporting V1 subunit Aa)
- ap1b1 (adaptor related protein complex 1 subunit beta 1)
- grinaa (glutamate ionotropic receptor NMDA type subunit associated protein 1a)
- grip2a (glutamate receptor interacting protein 2a)
- bcl2l16 (BCL2 like 16)
